microRNA set: Baiap2
Species: Mus musculus
Database: miEAA, miRTarBase mature

microRNAs (4):
- mmu-miR-1958
- mmu-miR-5101
- mmu-miR-743b-5p
- mmu-miR-15a-5p
